# GATA1::TAL1

Organism: Homo sapiens
Source: Harmonizome dataset JASPAR Predicted Human Transcription Factor Targets 2025
Set type: transcription factor
Association: target gene-transcription factor associations predicted using known transcription factor binding site motifs
Measurement: association by computational motif search

Genes (2500):
H4C15, AKAP17A, H3C7, GYPC, OR4M2B, H2BC4, TRIM6-TRIM34, PLCB1, ARL17B, SLC38A1, OR2T27, KLF18, GYPE, FCRLB, CLEC1B, KCNMB3, DET1, ASB18, GLYAT, MRLN, TARP, FAM241A, GRIA4, H2BW2, LILRA6,
TRIM55, RGS18, AGAP4, NOL3, CLCN1, MIURF, MYPN, LY6G6F, SH2D4B, SARS1, SELENOP, INSYN2B, ARPC4-TTLL3, ARHGDIB, TANK, OTX2, H2AC11, CASR, GLB1L3, FMO4, ASDURF, GALNT3, ARL13A, MYO3B, HRCT1,
GPNMB, ZNF547, BUB1B-PAK6, FSD2, CFAP97D1, GMNN, DAZ2, DAZ4, CD200R1, CHGA, CD163L1, WIPF2, STATH, TM4SF20, TDO2, RSPH9, OPN1MW3, PTRH2, SLC17A3, SLC39A13-AS1, PRPF38A, MYO1H, ALG10B, MBNL1, SCAND3,
PAX9, TECTB, CATSPER3, CLEC2D, SCHIP1, CSRP1, LIPI, COL17A1, GBP4, TMEM144, MPG, IRF9, GKN1, OTOR, GP5, SLC13A4, CYP2S1, FOLR2, GOLT1A, IL17F, CCZ1B, IP6K1, CLDN19, YTHDC2, LTBP4,
CPA4, MYCBP2, NDUFA9, AKAP3, OR2L13, NLRP4, PMPCB, RHBG, LRRC30, TMEM202, RAB7B, SPATA9, RNASE12, THEMIS, RNF138, OR10P1, SH3BP1, ACACB, RREB1, AKAP4, SLC16A12, SAMSN1, PRR20E, SCPPPQ1, ZFP37,
APPL2, SAPCD1, DEFB106B, UNC45B, NIBAN3, TSPOAP1, FAM227A, PCDHB5, SEC61A1, CCDC54, DDX50, RBAK-RBAKDN, AMBP, TRIML2, GLIS3, IL1R1, SLC44A5, RHOJ, NRBP1, NOX4, ARL11, KLK6, PCDHB8, BTN3A3, TMEM139,
SFRP4, RALB, NDUFA2, ADRA1B, OR6N2, LYG1, RRAD, TAS2R8, SETMAR, ARHGAP9, OR4N4, OR4N4C, TP53I3, CCDC134, ABCB1, EXTL1, OR4K13, SLC25A27, CYP39A1, APOH, BRWD1, SLC17A1, MSANTD3-TMEFF1, SLPI, CNDP2,
OR13A1, ITFG2, PARP15, USP20, NPIPB7, FCRL4, FAM25G, APCS, SIGLEC6, TASL, ZIM3, AKR1C1, KYAT1, KIN, ATP5F1C, IAPP, GLRX5, HEPN1, NLGN4Y, IGSF6, GJB3, KEL, TRIM22, DLGAP5, CAPSL,
BATF2, AGXT, LNCOG, SPDYE14, FBXO27, VPS72, RAB37, SMCO1, MS4A15, DOK1, ADAMTS9, TMEM8B, SLC17A2, APOOL, ERMN, TOX4, VLDLR, ELP4, IMMP1L, FAM177B, HOOK2, FXR1, TNFSF18, SCAP, MS4A4A,
HEMGN, EMCN, PLAAT1, OR9I1, ZNF284, PCDHA8, PROC, ZNF24, PCDHGA7, KLC4, ACSM6, KRTAP19-6, CRYGC, ARFGAP2, NECAP1, CAMKK1, OR2A1, OR2T5, ZNF383, CFHR3, KRR1, RPS8, CFHR4, ROCK2, HPX,
SOFU1, DHX37, CCIN, CELA1, LY6S-AS1, OR1B1, CCT8, ZEB2, MAGEE2, LIFR, SPMIP6, SLC25A2, IFT122, NR3C1, SPAG11B, AGGF1, RUSF1, RRS1, LGALS7B, ZNF689, MRPS30, MSN, TAFAZZIN, ZBBX, EPDR1,
NT5C1B-RDH14, SAA2, VWA5A, GLRX2, CHEK2, SLC22A13, GFRAL, ANO1, RPA3, MILR1, PRDX5, ZNF773, OR8K5, PHF11, OR1S2, COX7C, PCDHB12, SFTA2, GPR88, OR2K2, AKR1E2, CDYL, WDTC1, DGCR6L, TREX1,
EXOC1L, OR2A4, MMP7, VSTM5, KRTAP1-4, USB1, RDH12, DLEC1, SPAM1, FNDC9, EMB, SRFBP1, SERPINA7, AKR1A1, PLPP6, RFWD3, PFKFB1, MLC1, CDC27, FMC1-LUC7L2, ELK4, CHURC1-FNTB, NAPEPLD, GHRL, GALP,
OR4C6, REG4, UBTFL1, STRC, ZMYM4, CACNA1D, ACOD1, CCDC50, BTBD3, THSD1, VN1R5, BRMS1L, OR6C6, PXMP2, GALNT17, MYOCOS, GPR141, MAGEB1, GJA1, PNLIPRP2, HELB, EPGN, OR9Q1, SMU1, SIRPA,
MGLL, SYCP1, ADH1A, ATP6V1G3, TMT1A, PCDHB1, PROZ, MAGEH1, CPHXL2, RNASEL, PATE2, PRPF31, TFPT, TMX4, ATP12A, TNFSF8, NOL6, PICALM, SPANXA2, PCDHA6, GASK1B, TMEM272, POU5F1B, TRIM38, PIGU,
TEX264, CALCRL, OR6N1, CAPN12, KLHL5, MTNR1B, C1QTNF9B, IL23R, FAM47C, GHR, NXNL1, COL3A1, UQCRH, SLC41A3, OR2A7, SELENOM, SERF1A, SERF1B, DDX3Y, GALNT2, FBXO48, MAP3K19, KRTAP20-4, ROBO2, VRK2,
RCBTB2, CBY1, NEU3, CBY3, SERTM2, TBC1D22B, SEC31A, HDHD5, KLKB1, SMIM18, TVP23C-CDRT4, MAP2K5-DT, RHAG, HINT1, KCNK3, COL5A2, THUMPD1, VWC2L, FBXO28, MPP7, DECR1, SRPK2, MED21, FRRS1, DAPK2,
C3AR1, KRTAP13-1, ZDHHC22, DDX60L, ZNF750, SLC35F3, DBR1, IL10, TCAF1, FRMD5, UGT3A1, GPC5, SPRR2G, SERPINB7, YIPF3, LDHB, HEATR9, SELENOV, CCDC149, PTPRC, ZNF234, ATP1A2, ANO5, ABCB11, IL18,
KRTAP4-9, YTHDC1, MMAA, TMEM125, DEFA4, SSTR1, FPGT-TNNI3K, CELA3A, DYNLT5, FASLG, ZNF594, PON1, PRMT5, WDR11, RPTOR, HNRNPA3, SAMD9L, GPR22, PRXL2A, HIGD1B, HTATIP2, PRPS1L1, CHD8, WWP2, NLGN3,
TRIML1, HBE1, OR51B5, HBG2, CLNK, SPICP3, KRTAP4-5, PKP1, ADA2, NIBAN2, REELD1, OIP5, LDLRAD1, CYP3A5, POTEB3, SUPT3H, LYZL4, FANCM, COL4A2, CEP97, VAMP4, EHBP1, DDX47, STK31, HECA,
NUPR1, SPANXN2, ZNF630, RANBP1, OVCH1, FAM120AOS, OR52B6, ZNF419, KLHDC8A, ABCA10, NOBOX, ASPN, EGF, HIPK3, COLQ, PGAM4, ASB5, PPIG, IFT22, MPND, OR5W2, PYDC1, PLPPR3, SPANXN3, WDR19,
STIM1, GPR19, UCK2, OR4Q3, DEPP1, NQO2, OR2G3, SCGB1C2, MAGEA4, WDR36, NTF4, AKR1B15, HMGB4, CCDC174, CCNG1, FAM217A, FETUB, CIMIP7, RAD52, ERC1, FABP4, RBM10, CPQ, NDRG4, GPR65,
ACCSL, PROM2, PPIAL4E, ZFC3H1, ADGRG1, TRIM73, HHIPL2, IL7R, WDR74, WFDC13, RMDN1, CPNE3, OR3A1, PDE1A, ADAM20, PRR27, MOGAT3, OR51B6, DHX9, S100A9, SELENOK, MGAT4C, ITPR3, RPL26L1, NTMT2,
CACNA1F, CLEC3B, OR4Q2, UBB, CCDC198, THY1, GPR52, C1GALT1C1L, SIPA1L2, PCNX4, TNN, PCDHA4, ELOVL3, TSEN2, MC3R, HOXA7, CLDN2, MRTFB, IL4, IGIP, PGAP1, DHRS2, CLK4, TNNC1, ZBTB42,
DEFB128, RARB, GJB1, PFKFB3, ETHE1, OTOP2, HSPA1B, HSD17B13, L3MBTL3, ZNF471, LIMS2, DEFB103A, RIMBP2, OR10G3, CTRC, NAA11, GDAP1, BTN3A1, HGD, CRIPTO3, PLN, OR5AL1, TCIM, PODXL, CPLX3,
PMF1-BGLAP, RIBC1, PACRGL, POU2F3, MB, ITGA4, CCDC192, PCGF5, BTLA, CCDC89, RAG2, MATK, NLRP13, PRAMEF2, EFCAB8, H2AC4, MRPL19, OR4F17, TREM1, MMP26, NMRAL1, CPNE2, SLC10A2, STK17B, DCSTAMP,
JCAD, OR6V1, PKD1L3, ZNF518A, DDI2, SEC24A, PROS1, MAP4K5, CRLF2, GPR85, OR14L1, IQGAP2, DHRS7C, SIAH3, TGIF2, RPL6, DIO2, CD207, EAPP, ADGRF1, NOTUM, ATXN2L, PEX7, ADAM22, GSDMB,
TRIM39-RPP21, PRSS55, APOBEC1, GABRA1, P2RY6, KCNJ1, UBXN8, GUCA1ANB-GUCA1A, UNC50, COA5, TMEM236, FCER2, IGBP1, HSPB2, PCDHGA3, ADAM23, FLII, CD226, SLC15A2, FAM170B, ACOX3, NME9, IRF6, TMEM198, MYL7,
HTN3, PARD3, ERC2, KRTAP8-1, MSMO1, PCDHGA4, TRIM45, COX15, GPR158, GALNT14, TBL1X, PCSK2, HIP1R, TAS2R50, ZNF285, IGSF9, RBPJ, SETD4, PPIL3, SMIM35, SPARCL1, OR6C70, TAS2R38, SMAD3, CST1,
RRAGB, SPI1, PCDHGB1, PCED1B, LRRC49, FOXO3, AQP8, ZCRB1, PKHD1, ZNF585B, SPCS3, SLC25A15, HDAC6, NLK, UBE2D1, OR4C5, GYPB, TCHP, FAM20B, HEATR1, LRRC28, CHAF1A, G2E3, THAP9, OR1N2,
VPS33B, KRTAP19-2, PCNX1, THPO, USP33, OR6Y1, TSPAN13, KRT32, TLR1, TLR6, OR8B2, SYNRG, TOPAZ1, MTFR1, DYNLRB2, MYO18B, SNORC, HTR1A, TP63, PINK1, DCAF7, CAPN3, PRR23E, PCDH9, PTPRCAP,
VPS50, TCF21, ACKR1, TSACC, KRT19, AKNA, THNSL1, PRSS54, GINS3, CACNA2D4, LCTL, PER1, KLHL9, GAD1, CLRN3, RECQL, FRMD4B, HEY1, UBQLN2, CLTC, UGT2B10, KIF1A, DEFB130A, DEFB130B, MUC6,
RAB43, ZFP64, NOX1, OR10A3, CD48, ALCAM, PPP4R3C, NDUFV2, NAGPA, CCL4L2, TPPP, COL26A1, OR13C3, KIF5C, MICU3, ETDB, MAPK6, SVOPL, TRIM10, FAM90A19, OGFR, PPP1R1C, DCAF6, RFC4, ELOVL6,
MRPS14, TMEM53, ARMH1, KCNA10, EIF2S3B, RHBDD1, MAGEB4, TAFA1, KCNF1, MAP3K7CL, RPTN, DCLRE1A, NHLRC2, OR51I2, APH1B, KLHL15, ZNF33A, SNTG1, MAP4K4, CLEC10A, RABGAP1, TGFBRAP1, AGTR1, PDE6C, LACTB2,
ASIC1, LTA4H, EPS8, DRC2, KDM8, TMEM126A, TGIF2LY, TGIF2LX, RFLNB, EPHB2, ZP4, TTLL4, DEFB136, LY6K, HOPX, KCNG4, EFCAB6, OR6C1, UGT1A7, ANXA2, MAGOHB, NMNAT3, HRNR, P2RY10, INCENP,
LY6G6F-LY6G6D, MYL5, SCOC, NFKBIZ, SUPT4H1, ZFR2, CNPY4, OVCH2, RAD21, CYLD, SLITRK1, FGL2, TRIM64C, APOBEC3C, FAM90A10, SYNGAP1, DYDC1, SPATA20, S1PR3, SULT1A2, IRF1, GARIN2, CCNDBP1, ANKRD37, GGA1,
MAGEB17, DBN1, GIMAP5, ALG5, CDC5L, PLA2R1, TMIGD3, PPP1R16B, ACTRT1, CYBB, CTIF, FRMPD2, PCSK9, OAZ1, JSRP1, PES1, LAMA4, GATA1, ENTPD1, IFNW1, POU2AF3, KDM3B, ACTL7A, IFI44L, TM4SF19,
SPDYC, OR4C46, CCDC14, IGF2BP1, DDX56, FMR1NB, SMPD4, KLK14, TUFT1, OR4C11, MS4A12, TBR1, HEATR5A, TDRD1, GM2A, CMTM2, RNASE1, TAS2R42, STAC3, PMP2, ZNF850, CTAGE15, LOC124905743, IFT88, ADGB,
SMIM21, SRP19, BNIP5, KRT80, SLF2, HTR1B, PLD4, GFRA4, WDPCP, ITGB6, PCDHGA1, FAM229B, CCM2L, NAT10, RIPPLY2, KRTAP2-3, TMEM213, VCPKMT, RGS5, MAGEB3, ZNF267, TEDDM1, RPS6KA6, CCT2, ATF7IP,
TM4SF18, PKN2, YIF1B, CABP2, TMA7B, CREB5, GLRB, RASSF6, EPPIN, FLG, FZD6, OR1J2, CD70, SLC6A14, MPV17, GNG10, HSD3B7, CNTN3, DNAJC5, DDR2, TGDS, KLHL20, CLEC1A, SLC5A10, NCOA7,
SIX6, CSN1S1, HTN1, OOSP2, NYX, UGT1A8, DHDDS, MEIKIN, LIMK2, PLA2G12B, CDH17, FCRL3, IMPG2, PHLDB3, THSD7A, TSPAN32, SPINK1, CD1E, MARCHF7, SDSL, SLC22A24, TRAPPC2, OFD1, B3GALT2, SPSB1,
CEP15, TDRD5, PHYHIPL, INPP5J, IL1RN, ANKAR, MAN2B2, CHRM2, MORN2, DHX57, CWF19L1, KPLCE, CMKLR2, LOX, DYDC2, CTAGE9, FMN2, DNAJC12, PTCH2, CTCF, INTS5, PDE8B, STAMBPL1, MEX3C, ATP10B,
PSMA7, MS4A8, HELQ, MRPS18C, CHID1, ASB10, KRT5, DPEP2, FYCO1, MBD3L5, IARS2, DEFB121, BMP6, TAS2R1, FABP1, RAD17, OR4L1, OPTC, DPP7, ARAF, NDUFC2-KCTD14, G6PC3, TMCO5A, CCL17, AMBN,
MARCKS, TAS2R41, GPM6A, KRTAP5-11, GNB5, RAB5B, SPNS1, SERPINA2, SLAMF9, ZNF530, IFNA8, ACVR2A, ATXN3L, AGR2, DMRTB1, H1-7, SLN, ARPIN-AP3S2, ZNF197, PSMC1, CYP3A43, FAM209B, ZPBP, LYZL1, FTCD,
CHST7, TEX36, PNLIPRP1, GSTA5, DAXX, ADH1C, PRR15L, ABHD4, GPRASP1, SLCO2B1, SNRPN, GXYLT2, CIMAP1C, CST11, BLM, FAM236A, SLX4IP, YPEL1, MPHOSPH6, RANBP6, LPCAT2, OOSP4A, AREG, CUZD1, VWA2,
GLYATL1, TMPRSS11B, CUTC, TIA1, LMO7, MSS51, LCE6A, UGT2B28, ENDOU, ZNF404, MSMB, OR2AG1, RPP30, OR4D1, MAGEA11, SYNGR4, TMEM143, LGALS13, CABP7, OSR2, HSD17B4, TAAR6, TMEM9, DUSP12, CHD9NB,
KRTAP13-3, TINAGL1, CNDP1, KRTAP10-11, DNA2, SACS, HEATR3, SPRED3, GGN, DEFB118, TAS2R3, DESI2, TTC4, SLC7A13, ATAD3C, ARHGEF37, CSNK1A1, AMY1B, PLA2G5, ANKRD55, RTBDN, LIME1, SPATA12, TMPRSS11A, CA12,
KIFC3, OR12D2, NRGN, TXNDC9, GKN2, LASP1NB, TAS2R31, MLANA, EPB41L5, KDELR2, SLC10A1, MBIP, KRTAP22-2, A1CF, HACD3, OR2T3, TYRP1, OR2M2, SERINC1, PVRIG, UHRF1, SLC25A36, GDPD4, VTI1A, FHAD1,
OR52A1, ABRACL, CYRIB, IFIT5, PABPC5, CROT, VNN1, NAB1, ZBTB44, C1S, OR2AT4, RBM43, FITM1, RNASE7, APLF, PERM1, LCE1C, ANO3, PPP1R16A, PLD6, PTP4A1, IKZF2, CHEK1, RGS7BP, MGST2,
PPDPFL, DIMT1, IPO11, UBA5, NXF2B, IFI30, RAD51D, FNDC8, KRTAP19-4, PCDHB3, KRTAP12-3, MSGN1, GABRA5, SLC25A30, LHFPL7, TESPA1, KLHL28, B3GALT5, RBL1, KRTAP19-7, USP32, NUCB1, PRSS37, KLRF1, ALG13,
OSBPL10, CTDSPL2, OR5D16, CYP27A1, TBC1D10C, NKX2-8, CTAGE8, SLC5A4, RPS3, RBM15, CDSN, FURIN, RNF10, ZNF253, MRPS27, OR10W1, SBDS, RAPGEF4, OLFM3, MOV10L1, DCAF4L2, CSNK2B, SOX21, PDZD2, TMEM135,
HOXD1, SLC9B1, PPP2R2B, OR8B4, FLT1, ADGRG4, CAND2, LANCL2, SNCA, TTPAL, PTTG2, TSLIG3C, PRODH2, PHYHD1, NFKBIL1, URAD, GREM2, HDGFL2, LGALS9C, PCDHGA6, TBC1D21, ZNF213, CXCL8, KBTBD11, OR5B17,
SLC16A9, CTAGE1, TSPAN8, ITIH6, LRRC39, MRPL37, JHY, SLC36A2, VMA21, SLC10A6, WWTR1, CERS1, CLDN10, GBP2, MAPKAPK5, TACR1, PAQR6, CD40LG, SLC30A3, SCP2D1, ZNF35, MRFAP1L1, ST6GALNAC6, ITIH5, RAB40A,
HMMR, NUDCD2, PLEKHG1, FCGR2C, TSHZ1, KLF8, OR3A3, ZNF660, PRAMEF9, UXT, CTNNA1, CLEC4C, SREK1IP1, SUCO, H3-3A, C2CD4A, ZNF621, RYBP, PSG5, ZBTB43, SSU72L6, RFESD, RAB38, TAC4, DEFB110,
NFIB, CFH, LCE1E, NREP, SLC25A18, SYT12, CYLC1, PLA2G1B, CSTB, HSFX4, ARL4D, MSANTD1, SENP6, FBXO16, PSMB6, KLHDC7B, DUOXA2, UGT1A9, TBX19, NMUR1, UGT2A3, RPA4, ARMC8, ZBTB8A, GPR15,
WNT16, ACRV1, PAPOLB, NCR1, KCNE5, KRT38, SIKE1, ARHGAP11B, OR10A4, VILL, SNU13, OOSP4B, OR13J1, PRSS41, OR5A2, EHHADH, TAF6, DDX1, OR4E1, HEPACAM2, DUSP21, SIRPB2, CSF1, TAAR5, EMILIN1,
CIROZ, CD163, KCTD3, SH3BGRL, PLA1A, OR4C45, SMC1A, SRGN, ERVK3-1, MRGPRE, IGFBP1, PFKM, LAMTOR3, ICAM3, CAMSAP2, RAB25, CIITA, PADI4, ITCH, ENTHD1, RND1, ACYP1, UBR4, FAM8A1, SLC24A4,
BTNL2, ZBTB16, HCK, DUSP5, ESPNL, IL4R, KRTAP19-5, SLC25A20, ASB1, RAD18, LAYN, MCOLN2, EBAG9, MELK, GRIA1, ITM2C, NKX2-3, GGT1, TREML2, RBP5, SNTN, ABCB4, DPP3, PGBD2, ZNF280A,
POLR1A, EEPD1, GRID2, AZIN1, PLSCR5, SPEGNB, IFNE, IKBKE, COLEC12, SH2D2A, KLF5, SPRY1, NKX2-5, KRTAP19-1, CNEP1R1, TNFSF11, LRP12, OR6A2, KCNJ11, TMPRSS12, ERLN, FAM24A, NBPF19, SP8, ZNF674,
CENPI, NFE2L3, RNASE3, UGT2B7, BEST3, COLEC10, CPHXL, PDXDC1, APOBEC4, SLITRK2, MSMP, MT1A, LCE1D, PLB1, DRD2, ABCD2, ERI1, RD3L, SSU72L4, CT47C1, CXCL10, PDPK1, SLC7A6, AASS, DES,
RIDA, EIF3C, CENPK, PPWD1, RFPL2, CEP170, ALAS2, GC, LRRC69, UBE2V2, COL21A1, DEFB123, MDP1, OR5T1, SPAG4, PYROXD2, TIPE3, ZAN, CD244, VN1R4, GPAA1, MUSK, ZPLD1, LY86, NCF2,
MALRD1, VEGFB, BLNK, PRKAB1, QTRT2, ACP5, GOPC, VAMP1, SLC15A5, VNN2, TMCO1, FHIP1B, SRRM1, HLA-DRB3, PRAMEF12, BCL7A, CSNK2A2, DNAJC6, OR1L3, SPDYE4, MINDY4, SPICE1, OR5K3, MROH5, ATP2B4,
ITGB1BP2, SLITRK6, RPSA2, SPRTN, ZNF814, TAF11L2, LOC100996750, SNX9, KLC3, MEIG1, DCLRE1C, SLA2, SMCO2, KRT25, TPD52, NLRP12, MUC20, ZNF765, WDR54, TFAM, ARGFX, KERA, LRIT2, GRM5, NFKB1,
SMIM17, NCR2, PDLIM1, EFCAB9, OR13D1, WASH8P, PIR, PI4KB, UBE2NL, ZNF394, FCGR3B, CENPW, FPR2, ENAM, DDX41, ZNF784, PTCRA, SP5, CASP10, TMEM141, PLAAT2, ZUP1, FOXO1, NLRP11, SSU72L2,
SSU72L1, FUZ, PMFBP1, UBIAD1, SSR2, SEPTIN14, RNF215, REXO2, CLPTM1, NDUFAF4, ZMAT4, HOOK3, DDX5, TSBP1, POTEG, FGD4, SLC25A37, F11R, GLS2, BCAS2, SLAIN2, NOP53, CDK19, ALPK2, TNKS,
AZIN2, PPP4R4, ETFA, SCNN1D, ADGRA2, POU6F2, RAB30, TBC1D31, ZNG1F, OR13C9, MOB1A, S100P, OR51G2, EXD3, ZNF688, TMEM60, LCE2A, SUGP1, MRS2, MYADML2, PAPSS1, SQOR, ARHGEF7, MTARC2, SCYGR2,
TOGARAM2, DNAJB7, MAP1LC3B2, SLC6A20, SPMIP9, BCLAF1, UCMA, KCNC4, WWOX, COL6A5, OR8S1, FCER1A, OR52R1, ALDH5A1, GPLD1, PCDHGA9, GDA, TGFBR2, HSD17B7, ALDH3B2, F7, PRDX1, PODXL2, XPOT, PTPRB,
NEBL, FAM81B, PMEPA1, PTPN23, ZNF235, USH1G, SELENOS, CD160, NPAS1, SST, ANKRD42, PIGC, FOXD4L5, POTEI, MARVELD2, LACRT, GAS2L2, DROSHA, ITGB7, CTXN3, PMEL, CEACAM20, CSMD3, FMO1, RHOH,
CELA3B, S100A2, CNBD1, PLCXD2, SLC30A9, CHRNA4, NPVF, RHOQ, SERPINF1, OR5D18, SLC25A38, CYP2W1, UBR2, SNRNP200, ZIK1, FAM133A, ABCB8, NAPG, BRAT1, TAF11L14, PRPS2, GPN1, DCAF15, HAO1, PLA2G2A,
ADPGK, RNF186, TRIM49, RNF180, KIF16B, PM20D1, RGS16, TIGD1, EIF4E2, ZNF397, ADRA2A, THAP1, IFI44, SH3BGRL2, MAGEA1, CDC25B, CENPB, STAT6, CCT7, PRADC1, ZNF587B, SEMA3E, NANOS2, ALPP, C1QTNF7,
ZNF737, SPG11, DUSP22, TRMT44, TSPAN11, TIMM10B, ARFIP2, CCDC175, RANBP3, OR13C5, GLMN, LIMS1, CFAP36, ABHD16B, BTBD8, CYSLTR1, GIMAP2, AMPD1, HIC2, FKBP3, ANKRD6, KLK11, RBM11, PLCD4, PTPN4,
LSM8, KNL1, PSMD1, OR1L8, MSR1, OR56A4, FSCN3, SNX24, FUT8, DEFA1B, DEFA3, DEFA1, ANLN, LILRA1, MEIOB, GULP1, LRIT1, NECTIN3, MED12, ZNF354A, MAK16, PRPF18, ZNF385C, IL1RAPL2, TLR7,
CRK, GOLGA1, DAOA, OR52E5, CLEC2A, ITGA10, GARNL3, OR4S1, SLC66A3, NBPF6, COMMD6, ZNF727, POLE4, CDRT4, OR10R2, GNL3, OR52D1, PRKCB, RUSC2, ZNF426, SRP54, STXBP1, CPA2, TAAR2, RXFP4,
UTP6, PLPPR5, CNKSR2, PLCH1, ZNF548, OR51E2, OR51C1, FCSK, ZSCAN16, MID2, PADI6, MEP1B, PLOD1, FIG4, ZFP91, KCNJ5, MAP2K1, TIPIN, SMOX, NXNL2, MAP10, SLC40A1, MVP, UBN1, ISX,
SCGB1D1, RLIG1, LRRC45, ADGRE5, SLC3A2, GAS2, FANCF, DNAAF11, ARHGAP36, IBTK, TADA2B, OR6B3, HDGFL1, NOSTRIN, SERPING1, LRRC43, GRAP2, GPR119, GFRA2, CSMD2, COPS3, DSCAM, MAP2K6, RPL27, NDST1,
ZKSCAN5, HSPA2, LMOD3, VDAC2, SPRR1A, FCRL1, OR6K6, OR51M1, HES5, CTNNA2, TAFA2, RPH3A, ZFAND2A, PITRM1, TECTA, MRGPRX4, ST6GALNAC3, GAGE10, AMPD2, BEX2, INAFM1, ST13, P4HA3, SULF1, BBLN,
GPR171, ANGPT2, AQP2, SCGB1D4, ARSK, SKIC3, CRNN, LAMP2, CT45A8, IL1A, SLC3A1, DIS3L2, SDR42E1, NUDT6, TMPRSS11E, F2RL2, SNX31, SLC2A14, ANGPTL1, ODAM, GCLC, LEPROTL1, SPDYE16, AKAP12, ECM2,
BBS2, IL22RA2, DLX5, MAGEB6, EHD2, KRT6A, GOLGA4, LAMB4, ZBTB35, LMTK1, PDE6G, RPS4Y2, TMPRSS4, LMNTD1, BICDL1, CALML6, CATSPERE, LHX6, PLS3, IFIT1, GALNT18, PSMB4, TRIM64B, OR10J5, MYOM1,
SERPINC1, ISL2, GTF3A, EFCAB12, OR8K3, TSPAN12, PRNP, SLC9A7, PTCHD4, N4BP1, TLN2, PELI3, KLK10, HRH4, HMSD, PRAMEF1, MAPK4, SH2D3C, SEC14L5, METTL9, DHRS9, EXOSC1, ZDHHC16, NACA2, CETP,
CKAP2, POTEF, AGBL5, FATE1, NIPAL4, P2RX7, CST8, COPS9, OR13C4, SPC24, BAAT, PATE3, KHDC3L, DOP1A, DPPA4, ZNF254, MMP13, GNAS, ACSS3, CPNE6, DUXA, NCAPG, NYAP2, SPMIP4, AP4S1,
CFAP221, TPBG, TRIM5, MRPL47, NDUFB5, SIPA1, IRGC, GREM1, OR1F1, ZBTB26, SSR3, GRXCR1, ARL13B, ZNF132, MAN2A1, NHSL2, APOA2, PRR30, TERB2, ST6GALNAC5, GABRG2, STK4, GPR148, EML1, CLXN,
RAB10, OR2F1, ZNF304, OR14C36, OR52H1, SOX9, OR2W1, TGFB2, RAB2B, CLDN17, FRK, NSUN3, DHFR2, P2RY8, NR2F1, DEFB134, CDC42EP3, OR56B4, DUXB, WNK4, TMEM225, SOX3, PLEKHG6, POFUT1, PLAGL2,
CXXC5, CDH18, LRRC9, RWDD3, FAM236C, CHD1, SNX22, MZT2B, ZXDB, TOMM34, TNFAIP3, EXOSC7, ALDH16A1, UTP15, GABRG3, ZNF385A, ACRBP, MPZ, NUP133, CHAF1B, RNF212B, ZNF233, GPR87, DNAJC13, RABGEF1,
LOC107987479, CLIP4, GPRC5A, MOSMO, SAGE1, ZNF593, GML, TRIM56, UQCR10, ZMAT5, OR1L4, TBC1D14, NMD3, OR8B3, ADARB2, GK5, RHBDL1, NDUFS4, TMEM151A, BRIP1, TAS2R43, MTHFD1L, HNRNPCL4, FAABTP, LRRC8C-DT,
GP6, TCP11L2, FIP1L1, MT3, ADGRG5, S100Z, TEX11, CSGALNACT2, NBR1, BRCA1, SPESP1-NOX5, ALDH1A2, TMEM140, YME1L1, DBF4, SLC35A3, TBP, VGLL4, MS4A6E, TAS2R30, SLC4A1, VIRMA, PCDHGC5, ZNF142, SEMG2,
CLIP2, N4BP2L2, ZDHHC11B, DNAJC3, SH2B3, FGR, ILKAP, COX10, TMEM132A, CEACAM21, DHODH, SLC25A24, FAN1, EIF4ENIF1, AOC2, SPINT4, LEPROT, GRWD1, TMEM154, MYL6B, SLC7A11, CPSF4, C8B, PRR23D2, ARAP1,
OPRPN, TRMT112, MARCHF5, EFEMP2, CENPH, IFITM3, DEFB1, ADSL, PLVAP, RPS20, FNBP1L, UFC1, PEPD, GRPR, GJA8, FMNL1, SHISAL2A, SIDT1, UNC45A, FKBP11, CHGB, RNF169, PPP1R2C, GNG8, RNF41,
CWC15, HAVCR1, KRT4, FAM180A, TMEM232, FTSJ1, COPS6, SMPDL3A, CTSZ, CCNJ, SPATA16, DDX42, LOC101928965, IFITM2, H1-4, SEMA3D, SPRR2A, CHCHD6, NAIP, CD300C, LRP10, RFTN2, AGBL4, PPP1R9A, PLCD3,
CABP1, CAAP1, FOS, TPTEP2-CSNK1E, CPNE5, PRKCSH, DHRS7, GLTPD2, NEB, SMIM36, CYP2C18, DORIP1, SIRT6, ANKRD24, SLC6A7, NCF4, CSTF2T, FANCD2, NPPB, TGM5, ZNF615, HNRNPC, TMEM45B, MRGPRX1, ACTR2,
IRAK3, SPTLC1, TPST2, SMIM30, CTDP1, XAB2, PET100, NOC3L, BCAR1, UBE3D, TAF1B, POU5F1, OR6P1, PRSS23, RAB3IL1, SPANXA1, IP6K2, TFIP11, MDFIC, SOX7, CSDE1, CHAMP1, ABCC11, DNAJC5G, RANBP3L,
COL10A1, KIAA0040, KRTAP9-4, PLEKHM3, RABGGTB, IL23A, KBTBD3, LGALS3, TNIP3, TMEM265, NXPE1, BRSK1, SMLR1, ARID3B, REEP3, POLR3GL, ANKRD34A, CCNY, P2RY14, CARD6, ZNF211, SH3GL2, ABHD14A-ACY1, PCDHA12, AARD,
GIGYF2, SMPX, OR56A1, STRADB, EPN2, ARHGAP18, PTGDR, PLEKHG7, GRIN3B, RAB1A, ELAPOR1, ATP7A, PGK1, PDZK1, CCT8L2, PRPSAP2, PAX6, IL36RN, ADGRF4, UTP25, NEK11, MX1, FBXL15, AATF, BRIX1,
ZNF710, PDIA6, HYKK, CA2, ZFYVE9, FAM167B, ESRRB, TCN2, SPINK14, TSPO2, GOLT1B, RPF1, CCL3, RXFP2, MOCOS, CXCL9, NAF1, ATP6V0A4, IQCJ, RNPEP, MEF2C, RXRA, IFRD1, NDUFS5, NDUFS2,
RAB14, TBC1D15, IDO1, FCGRT, CXCL3, HTR7, MUCL1, LRRC27, STK32C, GJD3, EPSTI1, PPIAL4G, KLK5, FLYWCH1, ATXN10, BCS1L, SALL4, BORCS5, BAX, ZBED2, EVI2A, ARL5C, EIF1B, CXCL11, GALNT8,
SEH1L, ZNF878, OR56A5, OR10G4, ILDR2, MAEL, SLC35A2, TMEM203, NDOR1, DBF4B, EPPIN-WFDC6, FDX1, PCDHA11, PRDM14, GRIK5, SEC62, RIT2, UMPS, DEFB116, LXN, GNA12, OPTN, KRTCAP3, NAALADL2, CYSTM1,
HEYL, HSD17B12, MEF2D, RGSL1, VCAM1, ZNF726, ZNF513, ZBP1, GNL3L, NT5E, GSTO1, SLC25A46, LTF, NDUFAF5, TXNDC8, TM6SF1, IQCJ-SCHIP1, MTMR4, CCDC70, DYRK4, PCP4, CCNP, VIT, COMMD4, FAM111B,
PNMA8B, SMIM11, MYOG, SPG21, CYRIA, OR10J4, PROB1, NTMT1, LRRC4C, LTB4R2, HSD17B2, EFR3A, SERPINB12, HMCES, COL19A1, BTBD2, CPA1, HFM1, RTKN, CFAP45, H2AP, ZFP14, OCIAD1, SERBP1, OR2T11,
HAO2, USH2A, DEGS1, FUS, ITIH2, SCART1, ZNF195, UBE2B, CDKL3, GDAP1L1, SYNM, STOML2, SOCS4, DPT, LDAF1, NWD1, ADIRF, CCDC125, HADH, KCNH8, HSCB, ZIC1, KLRC4, RPS15, ATXN1L,
ZPR1, CLCA1, BMP3, RSPH14, LRRC74A, C1QB, PRXL2B, ASPRV1, GAR1, BRI3BP, UPB1, OR2T4, MPV17L, HADHB, COBLL1, OR4A47, ITGA2, MYRF, MTMR9, POU3F3, OPALIN, NPIPB3, NPIPB4, CELA2A, DDAH1,
KRTAP7-1, OR5T3, ATXN7L2, DCDC2B, MMP1, TMC5, ACSBG1, ULBP3, PLEKHO1, NANOG, TSLIG3A, SYBU, OR52K1, GPR151, GPR33, CALHM6, ADIPOR1, ENPP7, LAPTM5, CFAP107, CALN1, NLRP2B, HSD17B11, LRRC72, CDH10

Link: https://jaspar.elixir.no/matrix/MA0140.3
